Organism: Saccharomyces cerevisiae
Source: YeastEnrichr library Pfam Domains 2019
Set type: genes whose proteins contain a domain or belong to a family

Genes (49):
TY1B-DR1, TY1B-A, TY2B-LR1, TY2B-C, TY1B-DR6, TY2B-GR2, TY1B-LR2, TY1B-DR4, TY4B-P, TY4B-H, TY1B-DR5, TY1B-ML1, TY2B-GR1, TY1B-PR2, TY1B-BR, TY1B-MR1, TY1B-NL2, TY2B-F, TY1B-PL, TY1B-ER2, TY4B-J, TY1B-ML2, TY1B-BL, TY2B-LR2, TY2B-DR2,
TY1B-MR2, TY1B-JR1, TY1B-GR2, TY1B-ER1, TY1B-H, TY3B-I, TY3B-G, TY2B-B, TY2B-DR1, TY1B-LR3, TY1B-JR2, TY1B-OR, TY1B-GR3, TY2B-OR1, TY1B-LR4, TY1B-DR3, TY2B-OR2, TY1B-OL, TY2B-DR3, TY1B-PR1, TY1B-PR3, TY1B-GR1, TY1B-NL1, TY1B-LR1

Gene list: rve
